Organism: Caenorhabditis elegans
Source: Alliance of Genome Resources curated wild-type expression

Genes expressed here (23):
- apl-1 (Amyloid-beta-like protein): (Nematoda Life Stage, in situ reporter) PMID:20862215
- btbd-10 (BTB domain-containing protein): (Nematoda Life Stage, in situ reporter) PMID:11997343
- ceh-88 (Homeobox domain-containing protein): (Nematoda Life Stage, in situ reporter) PMID:17244357
- cri-2 (Putative metalloproteinase inhibitor tag-225): (Nematoda Life Stage, in situ reporter) PMID:17848203
- eor-1 (C2H2-type domain-containing protein;Zinc finger protein): (Nematoda Life Stage, in situ reporter) PMID:12130541
- eor-2 (EOR-2): (Nematoda Life Stage, in situ reporter) PMID:12130541
- evl-20 (ADP-ribosylation factor-like protein 2): (Nematoda Life Stage, in situ reporter) PMID:27185172
- hpl-1 (Chromobox protein homolog hpl-1): (Nematoda Life Stage, in situ reporter) PMID:16905130
- itr-1 (Inositol 1,4,5-trisphosphate receptor itr-1): (Nematoda Life Stage, in situ reporter) PMID:10499793
- lin-29 (C2H2-type domain-containing protein;Zinc finger transcription factor lin-29): (Nematoda Life Stage, immunohistochemistry) PMID:8756296
- mfb-1 (F-box domain-containing protein): (Nematoda Life Stage, in situ reporter) PMID:15507120
- mlt-10 (Molting protein mlt-10): (Nematoda Life Stage, in situ reporter) PMID:16122351; (Nematoda Life Stage, in situ reporter) PMID:20335506
- mlt-8 (uncharacterized protein): (Nematoda Life Stage, in situ reporter) PMID:16122351
- nas-33 (Zinc metalloproteinase nas-33): (Nematoda Life Stage, in situ reporter) PMID:20109220
- nas-36 (Zinc metalloproteinase nas-36): (Nematoda Life Stage, in situ reporter) PMID:15255192
- nas-37 (Zinc metalloproteinase nas-37): (Nematoda Life Stage, in situ reporter) PMID:15255192
- nhr-206 (Nuclear receptor): (Nematoda Life Stage, in situ reporter) PMID:20460175
- nhr-208 (Nuclear Hormone Receptor family): (Nematoda Life Stage, in situ reporter) PMID:20460175
- qua-1 (Protein qua-1): (Nematoda Life Stage, in situ reporter) PMID:16502424; (Nematoda Life Stage, in situ reporter) PMID:16122351
- rncs-1 (ncRNA): (Nematoda Life Stage, in situ reporter) PMID:18723671
- smf-3 (NRAMP-like transporter smf-3): (Nematoda Life Stage, in situ reporter) PMID:19924247
- sur-5 (Acetoacetyl-CoA synthetase): (Nematoda Life Stage, in situ reporter) PMID:9671465
- vha-17 (V-type proton ATPase subunit e): (Nematoda Life Stage, immunohistochemistry) PMID:15866168

Structure: hyp12
Preanal hypodermis
Identifier: WBbt:0004376
Parent terms: is a hypodermal cell
